Organism: Mus musculus
Source: Rat Genome Database disease ontology annotations
Evidence codes: IAGP association of genotype and phenotype; ISO sequence orthology

Genes annotated directly (1):
- Col11a2 (collagen, type XI, alpha 2): IAGP from MouseDO; ISO from CTD; ISO from OMIM; 1 more

Disease: autosomal dominant nonsyndromic deafness 13
An autosomal dominant nonsyndromic deafness that is characterized by postlingual onset in the second decade of life with mid-frequency hearing loss and has material basis in mutation in the COL11A2 gene on chromosome 6p21.
Identifier: DOID:0110545
Synonyms: autosomal dominant deafness 13; AUTOSOMAL DOMINANT NONSYNDROMIC HEARING LOSS 13; DFNA13
Parent terms: is a autosomal dominant nonsyndromic deafness
